# Bladder_Aaboe05_230genes

Organism: Homo sapiens
Source: GeneSigDB
Tissue: Bladder
Study organism: Human
Platform: affy_U133A
Source paper: PMID 16265353, SuppTable11

Supplementary table 1. Differentially expressed genes in Ta tumors compared to normal bladder ±Fold change (median Ta / median N). *Genes that were not validated (adjusted for multiplicity p<0.05).

Genes (183):
FER1L4, RPN2, MT1P3, CD24P4, VDAC1, CYP2J2, SNRPB, PPP1R14B, ADD1, KRT18, PTPRF, FGFR3, PPP2R1A, TRIM27, FLNB, POM121, NOMO2, MYC, SPG7, ARID1A, POGK, ACLY, SNORD14C, CTNND1, HSP90AB1,
PUF60, NME1-NME2, SNRPA, SLC38A1, HNRNPAB, STK24, POLR2H, RETREG3, HSP90AA1, SLC27A3, KRT7, PPDPF, COMT, BSG, TBC1D3P2, PPP1CA, TRIM28, RGL2, SNORA20, ZMIZ1, SDC1, SERINC3, SRI, RP3-507I15.1, FABP6,
MAST4, GSTK1, MIR106B, AC011498.2, SHMT2, APOL1, TUG1, HNRNPU, YWHAE, OXA1L, GPI, IMPDH2, KDM5B, BLTP2, LYPD3, RBBP4, NDUFV1, GRSF1, ERGIC3, TUBB4B, PDIA6, UBA1, GAREM1, NQO1, SLC9A1,
MZT2A, NARF, ZFP36L2, HSPA9, DGKA, CCNL2, PGLS, AP2M1, AGRN, MX2, KDELR1, VEGFA, FUS, CRTAC1, SCAP, TXNIP, ACY1, NDRG1, LSM4, TUBB, FIBP, P4HTM, PTBP1, DDOST, ALDOA,
YWHAZ, CSNK2B, FKBP1A, SPINT1, FABP5P11, HADHA, F11R, MGAT1, HMGCS2, GRN, PPARG, ESRP2, P4HB, NELFCD, CAMK2N1, ACTG1, PDIA3, ACP6, IVL, FASN, LRPAP1, KRT19, CAPN1, JUP, GNL3,
CAPZB, LAD1, DCN, MDK, PPIF, SULT1A1, TUSC3, SLC2A1, NME2, ITGB4, DAPK1, BAG6, CANX, SLC20A1, RNF44, RNASET2, HMGA1, EIF2AK1, KPNB1, EXOC7, SULT1A4, ADIRF, FAT1, SEC31A, ZNF160,
ERBB2, TRIB1, SNORA64, TRAK1, RBMS1, SF1, TBX2, ANXA10, SSH3, DDX39B, SLC6A8, EIF3C, ELOVL1, RAP1GAP, NONO, TBX3, ILF2, LMNA, TAGLN2, GTF2I, APLP2, WDR6, AHCY, PPIB, HNRNPA1,
FXYD3, NSFL1C, LRRFIP1, ENO1, PSMB3, RPL8, CXXC1, KRT8
